Organism: Homo sapiens
Source: Enrichr library COMPARTMENTS Curated 2025
Set type: proteins located in a subcellular compartment
Resource: https://compartments.jensenlab.org/Search

Genes (28):
NKD1, PPP2CA, PPP2CB, PPP2R1A, PPP2R1B, PPP2R2A, PPP2R2B, PPP2R2C, PPP2R2D, PPP2R3A, PPP2R3B, PPP2R5A, PPP2R5B, PPP2R5C, PPP2R5D, PPP2R5E, PPP3CA, PPP3CB, PPP3CC, PPP3R1, PPP3R2, PPP4C, PPP4R1, PPP4R2, PPP4R3A,
PPP4R3B, PPP4R3C, PTPRA

Set: MAGNESIUM-DEPENDENT PROTEIN SERINE/THREONINE PHOSPHATASE COMPLEX
